Organism: Homo sapiens
Source: miEAA, NPInter mature

microRNAs (5):
hsa-miR-369-3p, hsa-miR-542-3p, hsa-miR-149-3p, hsa-miR-637, hsa-miR-136-3p

microRNA set: ZNF621
